# cell migration in diencephalon (GO:0061381)

Organism: Danio rerio
Source: FishEnrichr library GO Biological Process GeneRIF Predicted zscore
Set type: genes predicted for the term from their co-expression with genes already linked to it

Genes (84):
- alcama (activated leukocyte cell adhesion molecule a)
- arhgap1 (Rho GTPase activating protein 1)
- ascl1a (achaete-scute family bHLH transcription factor 1a)
- ascl1b (achaete-scute family bHLH transcription factor 1b)
- boc (BOC cell adhesion associated, oncogene regulated)
- ccndx (cyclin Dx)
- cdh2 (cadherin 2, type 1, N-cadherin (neuronal))
- cdkn1ca (cyclin dependent kinase inhibitor 1Ca)
- cdon (cell adhesion associated, oncogene regulated)
- col18a1a (collagen type XVIII alpha 1 chain a)
- col2a1b (collagen, type II, alpha 1b)
- col4a5 (collagen type IV alpha 5 chain)
- col4a6 (collagen, type IV, alpha 6)
- crabp2a (cellular retinoic acid binding protein 2, a)
- cyp26c1 (cytochrome P450 family 26 subfamily C member 1)
- dbx1b (developing brain homeobox 1b)
- dcaf7 (ddb1 and cul4 associated factor 7)
- dla (deltaA)
- dld (deltaD)
- dlx1a (distal-less homeobox 1a)
- dlx5a (distal-less homeobox 5a)
- elocb (elongin C paralog b)
- en2a (engrailed homeobox 2a)
- epha4a (eph receptor A4a)
- evx2 (even-skipped homeobox 2)
- ewsr1a (EWS RNA binding protein 1a)
- fezf2 (FEZ family zinc finger 2)
- fgfr2 (fibroblast growth factor receptor 2)
- fus (FUS DNA/RNA binding protein)
- gbx2 (gastrulation brain homeobox 2)
- gja1b (gap junction protein alpha 1b)
- gsk3ba (glycogen synthase kinase 3 beta, genome duplicate a)
- her2 (hairy-related 2)
- her8a (hairy-related 8a)
- hmx1 (H6 family homeobox 1)
- hoxd4a (homeobox D4a)
- irx4a (iroquois homeobox 4a)
- isl1a (ISL LIM homeobox 1a)
- isl2a (ISL LIM homeobox 2a)
- jam3b (junctional adhesion molecule 3b)
- mab21l1 (mab-21-like 1)
- maptb (microtubule-associated protein tau b)
- mdka (midkine a)
- meis1b (Meis homeobox 1 b)
- naca (nascent polypeptide associated complex subunit alpha)
- nkx6-1 (NK6 homeobox 1)
- nkx6-2 (NK6 homeobox 2)
- notch3 (notch receptor 3)
- nr2f1a (nuclear receptor subfamily 2, group F, member 1a)
- nr2f2 (nuclear receptor subfamily 2, group F, member 2)
- ntn1b (netrin 1b)
- otpa (orthopedia homeobox a)
- otpb (orthopedia homeobox b)
- otx2b (orthodenticle homeobox 2b)
- pax2a (paired box 2a)
- pax6a (paired box 6a)
- pax6b (paired box 6b)
- pcdh18b (protocadherin 18b)
- pitx3 (paired-like homeodomain 3)
- ptmaa (prothymosin alpha a)
- ptmab (prothymosin alpha b)
- robo4 (roundabout, axon guidance receptor, homolog 4 (Drosophila))
- rpl22 (ribosomal protein L22)
- rpl36 (ribosomal protein L36)
- rps19 (ribosomal protein S19)
- s1pr1 (sphingosine-1-phosphate receptor 1)
- shox (shox homeobox)
- six3b (SIX homeobox 3b)
- slc1a2b (solute carrier family 1 member 2b)
- slc4a4a (solute carrier family 4 member 4a)
- slc6a5 (solute carrier family 6 member 5)
- smad1 (SMAD family member 1)
- sox2 (SRY-box transcription factor 2)
- sox4a (SRY-box transcription factor 4a)
- sp9 (sp9 transcription factor)
- tbx2a (T-box transcription factor 2a)
- tfap2a (transcription factor AP-2 alpha)
- tmsb4x (thymosin beta 4 X-linked)
- tnnt3a (troponin T type 3a (skeletal, fast))
- top2b (DNA topoisomerase II beta)
- tox (thymocyte selection-associated high mobility group box)
- vsx1 (visual system homeobox 1 homolog, chx10-like)
- vsx2 (visual system homeobox 2)
- zeb1b (zinc finger E-box binding homeobox 1b)
